MP_DUPLEX_KIDNEY
Mus musculus, MSigDB 2026.2.Mm, Mammalian Phenotype Ontology

a kidney that is split into two separate collecting systems; there may be a duplex ureter or a single ureter; may present unilaterally or bilaterally

Exact source: MP:0004017

Members (21):
- 4933425B07Rik (RIKEN cDNA 4933425B07 gene)
- Bmp4 (bone morphogenetic protein 4)
- Cc2d2a (coiled-coil and C2 domain containing 2A)
- Cplane1 (ciliogenesis and planar polarity effector 1)
- Cxcr4 (C-X-C motif chemokine receptor 4)
- Cyfip2 (cytoplasmic FMR1 interacting protein 2)
- Dnah11 (dynein, axonemal, heavy chain 11)
- Dnah5 (dynein, axonemal, heavy chain 5)
- Dync2h1 (dynein cytoplasmic 2 heavy chain 1)
- Foxc1 (forkhead box C1)
- Gen1 (GEN1, Holliday junction 5' flap endonuclease)
- Lzts2 (leucine zipper, putative tumor suppressor 2)
- Mks1 (MKS transition zone complex subunit 1)
- Nfia (nuclear factor I/A)
- Pcnt (pericentrin (kendrin))
- Plxnb2 (plexin B2)
- Slit2 (slit guidance ligand 2)
- Tbc1d32 (TBC1 domain family, member 32)
- Wdpcp (WD repeat containing planar cell polarity effector)
- Zbtb14 (zinc finger and BTB domain containing 14)
- Zmym2 (zinc finger, MYM-type 2)
